Organism: Homo sapiens
Source: DGIdb

Targets (13):
- BDNF (brain derived neurotrophic factor): NCI
- CCL7 (C-C motif chemokine ligand 7): NCI
- CD34 (CD34 molecule): NCI
- CD40 (CD40 molecule): NCI
- CD44 (CD44 molecule (IN blood group)): NCI
- CXCL8 (C-X-C motif chemokine ligand 8): NCI
- E2F1 (E2F transcription factor 1): NCI
- GFAP (glial fibrillary acidic protein): NCI
- GPX1 (glutathione peroxidase 1): NCI
- PIK3CG (phosphatidylinositol-4,5-bisphosphate 3-kinase catalytic subunit gamma): NCI
- SST (somatostatin): NCI
- TAC1 (tachykinin precursor 1): NCI
- THBS1 (thrombospondin 1): NCI

Compound: GP-120 ANTIGEN
